# 12-hydroxyheptadecatrienoic acid synthase activity

Organism: Mus musculus
Source: Gene Ontology annotations
Aspect: molecular function
Evidence codes: IEA electronic annotation; ISO sequence orthology; ISS sequence or structural similarity

Catalysis of the reaction: prostaglandin H2 = 12-hydroxyheptadecatrienoic acid (HHT) + malonaldehyde (MDA).

Genes annotated directly (3):
- Tbxas1 (thromboxane A synthase 1, platelet): enables, ISS; IEA; ISO
- Ptges2 (prostaglandin E synthase 2): enables, ISS; IEA; ISO
- Cyp2s1 (cytochrome P450, family 2, subfamily s, polypeptide 1): enables, ISS; IEA; ISO

Identifier: GO:0036134
Parent terms: is a oxidoreductase activity, acting on the CH-CH group of donors, NAD or NADP as acceptor
